cellular response to copper ion
Sus scrofa, Gene Ontology annotations

Any process that results in a change in state or activity of a cell (in terms of movement, secretion, enzyme production, gene expression, etc.) as a result of a copper ion stimulus.

Identifier: GO:0071280
Synonyms: cellular response to copper
Parent terms: is a response to copper ion; is a cellular response to metal ion
Child terms with annotated genes: cellular detoxification of copper ion (1)
Aspect: biological process
Evidence codes: IBA biological aspect of ancestor; IEA electronic annotation; ISS sequence or structural similarity

Genes annotated directly (1):
- AQP1 (aquaporin 1): involved in, IEA; ISS

Genes annotated directly: involved in, IBA (12):
LOC102166944, MT3, MT1A, PRND, MT1F, A0A287AI89, MT4, MT-2B, MT2B, MT1D, MT1E, MT1C

Genes annotated directly: involved in, IEA (4):
DAXX, AQP2, SNCA, HSF1

Further genes annotated to more specific terms (1):
ATP7B
